# ZNF804B (zinc finger protein 804B)

Organism: Homo sapiens
Source: ChEA3 tissue library, urinary
Content: genes co-expressed with the factor in samples of this tissue

Co-expressed genes (300):
SLC22A24, RP11-407N17.3, RNF152, TRPM3, WDR72, PRLR, CYP1D1P, HECW1, AFM, OTOGL, TFEC, IYD, KL, NPR3, ACADSB, TMEM106A, LRRC19, CUBN, TRPC7, SLC5A12, SNX30, BKGD, SLC17A1, ANK2, A1CF,
NOX4, KRT19P4, SLC13A1, SLC36A2, SLC16A9, ALDH6A1, DMGDH, PBLD, SNX29, ACE2, CGNL1, MGAM, AC087762.1, PLA2G12AP2, SSR1P1, ENTPD5, ABAT, PAH, ASPA, ABCC6, ACSS3, ANKRD26P2, BHMT2, CYP4V2, MRO,
SLC16A12, TINAG, GBA3, SUCNR1, FUT6, CHDH, ANKS4B, TMEM232, GLYAT, SLC3A1, ENPEP, ACSM2B, GLYATL1, BHMT, EHHADH, AGXT2, ARSB, SLC22A2, ENPP6, RNF212B, ACSM2A, RP11-301G19.2, SLC1A1, SLC10A2, UPB1,
IFT88, GATM, CLCN5, SLC6A13, EPHX2, HNF4A, PLG, SLC47A1, PGPEP1, PCK1, PCCA, XPNPEP2, G6PC1, CDHR3, DIO1, CYP4A11, SHMT1, CMBL, CTC-224D3.1, SLC13A3, IQGAP2, TLN2, DDC, SERPINA5, TPMT,
UGT3A1, ACOX2, RP11-407P15.2, SLCO4C1, AGMAT, TMEM52B, TTC39B, RP11-361A21.3, TRPM6, SLC28A1, MYOM3, RGN, NQO2, GIPC2, BBOX1, FGF1, SLC6A19, CACNA1E, DLGAP2, TMT1A, PLPPR1, AOX1, PRUNE2, AQP1, BDH2,
SLC23A1, RIDA, SELENOP, HAO2, FMO1, ANGPTL3, SLC2A5, KCNJ16, GPR155, CAT, SLC16A4, ALDH3A2, RP11-208C17.4, PIPOX, ALAD, CLTRN, SLC22A8, PDZD2, SLC7A8, OGDHL, SLC22A13, NHERF4, HOGA1, DHTKD1, ALDH8A1,
GPD1, HGD, MME, HNF4G, SLC7A7, ACSF2, FBXO21, ACMSD, SLC5A9, ALDOB, SLC30A8, NPAP1P4, MTARC2, CRYL1, SLC22A11, ADI1, CYB5A, FMO4, SLC22A6, CLDN2, PHYH, ANPEP, RP11-10A7.1, ACAT1, CTXN3,
UPP2, MAOB, RALYL, IL17RB, TMEM174, ARHGAP24, SLC7A9, GULOP, GALM, DAB2, SLC2A9, SUOX, NNT, CALB1, TTC38, RTL4, INSR, TMIGD1, SLC22A7, SLC22A5, ACSM3, VN1R51P, SLC25A30, ASB15, UBTFL10,
PCYOX1, ACAA2, DNAJC16, DAO, SLC12A3, ACY1, PKLR, GPAT3, SLC47A2, CISH, FCAMR, MSRA, SARDH, CYP4F2, SUCLG2, AUH, SLC23A3, DPYS, ACO1, RAB11FIP3, RAB29, FBP1, ANK3, SLC22A12, GGACT,
SLC34A1, CPN2, GGT1, SFXN2, OIT3, ADH6, MAJIN, CPQ, ALDH4A1, NPL, C1orf115, ECHDC3, RBP5, FMO5, NDUFS1, FOLH1B, SLC39A5, SLC2A2, AQP7, SLC4A4, CRYM, CTSLP8, HPD, AC008132.14, ATP6V1B2,
DPEP1, PKHD1, PCK2, VSTM4, CYP8B1, GSTA2, PTH2R, SLC5A10, ACADM, SPEF2, CLDN10, KCNH6, SLC7A13, STARD8, ACAA1, EPB41L3, PECR, NAT8, IGLVVI-25-1, SLC13A2, SLC25A42, IL6R, PIK3C2G, DEPDC7, HIBADH,
AK4, PARM1, SH3YL1, PEPD, CHL1, CLYBL, TCN2, SLC5A11, AP000445.1, DIP2C, APOM, CDK14, AZGP1, SUSD2, USP2, AKR7A3, CFI, KCNK5, L3MBTL4, CDHR2, DDO, RHOBTB1, ACP3, CES3, HADH
